# PMC11004224__F7

Organism: Homo sapiens
Source: Harmonizome dataset PFOCR Pathway Figure Associations 2024
Set type: pathway
Association: protein-pathway associations extracted from figures in published literature
Measurement: association by literature curation

PM2.5, component cause of severe metabolically abnormal obesity: An in silico, observational and analytical study (Pathway Figure Optical Character Recognition, )

Genes (9):
ALDOA, EPO, GAPDH, IFNG, LDHA, PDK1, TF, TLR4, VHL

Study: PMC11004224
Link: https://pfocr.wikipathways.org/figures/PMC11004224__F7.html
